Organism: Homo sapiens
Source: miEAA, NPInter precursor

microRNAs (2):
- hsa-mir-32
- hsa-mir-6807

microRNA set: ATIC
